# regulation of viral entry into host cell

Organism: Mus musculus
Source: Gene Ontology annotations
Aspect: biological process
Evidence codes: IEA electronic annotation; ISO sequence orthology; ISS sequence or structural similarity

Any process that modulates the frequency, rate or extent of the viral entry into the host cell.

Genes annotated directly (5):
- Acp2 (acid phosphatase 2, lysosomal): involved in, IEA; ISO
- Hs3st5 (heparan sulfate (glucosamine) 3-O-sulfotransferase 5): involved in, ISS; IEA; ISO
- Nectin2 (nectin cell adhesion molecule 2): involved in, IEA; ISO
- Trim25 (tripartite motif-containing 25): involved in, ISO
- Trim62 (tripartite motif-containing 62): involved in, IEA; ISO

Further genes annotated to more specific terms (13):
Bsg, Cd4, Cd74, Ch25h, Furin, Hmgb1, Lgals1, P4hb, Smpd1, Tmprss2, Tmprss4, Trim11, Trim38

Identifier: GO:0046596
Synonyms: regulation of viral penetration into host cell
Parent terms: is a modulation by symbiont of entry into host; is a regulation of viral life cycle
Regulates: regulates symbiont entry into host cell
Child terms with annotated genes: positive regulation of viral entry into host cell (12); regulation of fusion of virus membrane with host plasma membrane (1)
